Organism: Mus musculus
Source: RegNetwork

Targets (307):
2410022M11Rik, 4930523C07Rik, Abca1, Ablim1, Acot7, Adamts4, Adgrf1, Adgrl1, Agbl5, AI593442, Amotl2, Ankrd23, Ankrd52, Antxr2, Anxa11, Aptx, Aqp1, Arf5, Arhgap32, Arhgef17, Arhgef7, Ascc1, Asf1b, Atf6, Atrx,
Atxn1l, Avpr1b, Baz2a, Bbx, Bhmt, Brms1l, Cacna2d3, Camkv, Caskin2, Cbfb, Ccar1, Ccdc93, Ccl12, Cdc27, Cds2, Celf2, Cemip, Cfap251, Ch25h, Ckb, Cngb1, Cnot12, Cnppd1, Cntn2, Col7a1,
Cplx2, Cpt1b, Csnk1a1, Cuedc2, Dag1, Dcaf8, Dcun1d4, Ddx11, Ddx5, Dglucy, Dicer1, Dlg1, Dlg3, Dlst, Dmtf1, Dnaja3, Dock4, Dpt, Edc4, Efna5, Efnb2, Egln2, Eif4g1, Eif6, Elac1,
Elapor1, Elf2, Emp1, Enpp1, Enpp2, Entr1, Esrra, Etf1, Etv5, Fabp9, Fam168b, Fcsk, Fhip1b, Filip1, Fmr1, Foxj3, Foxk1, Foxo6, Fshr, Fth1, Fzd4, G3bp2, Gcat, Gch1, Gdap1l1,
Gga1, Ghr, Gigyf1, Git1, Gldc, Glmp, Gls2, Gnai2, Golga2, Gpatch8, Gpr173, Gpx7, Grk2, Gsg1l, Gsk3b, Hdac1, Hivep2, Hnrnpa1, Hnrnpul2, Hrh2, Hsd17b8, Htr2c, Hyal2, Igf2, Il24,
Inava, Ing4, Irf2, Itih4, Ivns1abp, Katnip, Kcnh2, Kcnk3, Kdr, Kif3b, Klf9, Klhdc10, Klhl18, Lcorl, Lemd3, Lhfpl4, Lif, Liph, Lmbr1l, Lmntd2, Lrch3, Lrrc15, Lrrc73, Maco1, Mamdc2,
Map2k1, Map4k4, Map6, Mapk10, Mapk7, Mapre3, Matcap1, Mctp1, Med6, Memo1, Meox2, Mepce, Mex3a, Mgll, Mgrn1, Micu2, Mien1, Mkrn1, Mkx, Mllt6, Mmp2, Msh3, Mthfr, Myrf, Naa20,
Naa25, Ndufaf7, Nedd4l, Nipsnap2, Nlrp1c-ps, Nlrp4f, Nnat, Nobox, Nsd1, Nsd2, Nsmaf, Ntn1, Ntrk2, Oas1h, Oaz2, Ola1, Onecut1, Papola, Patz1, Pbx2, Pcdhga6, Pde2a, Peg10, Pianp, Pias3,
Plagl2, Pld2, Plpp5, Plxnd1, Prdm2, Prkacb, Prl5a1, Prmt2, Prx, Psd, Pter, Rab3c, Rab3il1, Rab5c, Rab6a, Rab6b, Rap2c, Rapgef2, Rapgef3, Rasgrp3, Rcan3, Relb, Rffl, Rgl2, Rgp1,
Rgs14, Rims3, Rnf43, Rtkn2, Rybp, Samd5, Sbno1, Scn1b, Scn5a, Sema3f, Sema4c, Sema5b, Sema6a, Senp2, Setd1a, Sez6l2, Sfpq, Sgcd, Sgsh, Shank2, Shc4, Sla2, Slc17a7, Slc20a1, Slc26a1,
Slc30a6, Slc38a2, Slc4a8, Snn, Socs7, Sowahb, Spop, Srgap3, Srpra, Stat2, Stip1, Ston2, Strn4, Swt1, Tab2, Taf1, Taf15, Tcap, Tcf21, Tcf4, Tcl1, Tet3, Tex48, Tfip11, Tgfa,
Tgm1, Tmem115, Tmem121, Tmem178b, Tmem198, Tmem229b, Tmem239, Tmub1, Tnrc6b, Tob2, Top1, Tspan15, Ttc23, Uba1, Ubald1, Ubiad1, Ubtf, Vipas39, Wdr18, Wdr44, Wsb2, Xpo7, Ythdc1, Zc3hc1, Zfhx3,
Zfp219, Zfp46, Zfp689, Zfp710, Zfp777, Znrd2, Zswim9

Regulator: mmu-miR-324-3p
